Organism: Homo sapiens
Source: DisGeNET, all sources
Class: Disease or Syndrome

Score 0.3 or more (1):
- MYH9 (myosin heavy chain 9)

Score below 0.1, mostly text-mined (11):
F8, MYH2, P2RY12, ABO, C4BPA, GP1BB, PRNP, PRDX2, VWF, ABCB6, CARD14

Disease: May-Hegglin anomaly
UMLS: C0340978
